Organism: Homo sapiens
Source: MSigDB 2026.2.Hs, GO biological process

Members (205):
AAAS, ABRAXAS1, ABRAXAS2, AKAP8, AKAP8L, ANAPC11, ANAPC15, ANAPC5, ANAPC7, ANKRD53, APC, ARHGEF10, ATM, AURKB, AURKC, BAZ1B, BCCIP, BECN1, BIRC5, BOD1, BUB1, BUB1B, BUB3, CCDC61, CCDC66,
CCNB1, CCSAP, CDC16, CDC20, CDC23, CDCA8, CDK1, CDK5RAP2, CDT1, CENPA, CENPC, CENPE, CENPF, CENPI, CEP192, CEP97, CHAMP1, CHEK2, CHMP1A, CHMP1B, CHMP2A, CHMP2B, CHMP3, CHMP4A, CHMP4B,
CHMP4BP1, CHMP4C, CHMP5, CHMP6, CHMP7, CLASP1, CLASP2, CUL3, DCTN2, DIS3L2, DLGAP5, DRG1, DUSP1, DYNC1H1, DYNC1I1, DYNC1I2, DYNC1LI1, DYNLL1, DYNLL2, DYNLRB1, DYNLRB2, DYNLT1, DYNLT3, EML3, EML4,
ESPL1, FBXO5, FLNA, GEN1, GOLGA2, H3-3A, H3-3B, H3-5, H3-7, H3Y1, H3Y2, HASPIN, HNRNPU, HSPA1A, HSPA1B, IK, INCENP, INO80, KANSL1, KANSL3, KAT2B, KAT5, KATNB1, KIF11, KIF14,
KIF15, KIF18A, KIF18B, KIF22, KIF23, KIF25, KIF2A, KIF2C, KIF3B, KIF4A, KIF4B, KIFC1, KLHL22, KMT5A, KNL1, KNSTRN, KNTC1, KPNB1, LCMT1, LSM14A, MAD1L1, MAD2L1, MAD2L1BP, MAD2L2, MAP10,
MAP9, MAPRE1, MIS12, MISP, MZT1, NAT9, NCAPD2, NCAPD3, NCAPG, NCAPG2, NCAPH, NCAPH2, NDC80, NIPBL, NSL1, NSMCE2, NUDC, NUF2, NUMA1, NUP62, NUSAP1, PHF13, PIBF1, PINX1, PLK1,
PPP1CC, PRAP1, PRC1, PRICKLE1, PRP4K, PSRC1, RAB11A, RACGAP1, RAD21, RAN, RANGRF, RB1, RCC1, RHOA, RIPOR2, RMDN1, RRS1, SEH1L, SIRT1, SKA1, SKA2, SKA3, SMARCA5, SMC1A, SMC2,
SMC3, SMC4, SPAG5, SPC24, SPC25, SPDL1, SPICE1, STAG1, STAG2, TENT4A, TEX14, TPR, TPX2, TRIP13, TTK, TTN, TUBG1, TUBG2, UBE2C, UHRF1, USP44, VPS4A, VPS4B, WAPL, WRAP73,
XRCC3, ZNF207, ZW10, ZWILCH, ZWINT

Set: GOBP_MITOTIC_SISTER_CHROMATID_SEGREGATION
mitotic sister chromatid segregation
Exact source: GO:0000070
